GO term: prostaglandin biosynthetic process
Species: Danio rerio
Database: Gene Ontology annotations
Description: The chemical reactions and pathways resulting in the formation of prostaglandins, any of a group of biologically active metabolites which contain a cyclopentane ring.
Identifier: GO:0001516
Synonyms: prostaglandin anabolism; prostaglandin biosynthesis; prostaglandin formation; prostaglandin synthesis
Parent terms: is a prostaglandin metabolic process; is a prostanoid biosynthetic process
Aspect: biological process
Evidence codes: IBA biological aspect of ancestor; IDA direct assay; IEA electronic annotation; ISS sequence or structural similarity

Genes annotated directly (5):
- selenol (selenoprotein L): involved in, IBA
- prxl2b (peroxiredoxin like 2B): involved in, ISS; IBA
- ptgs1 (prostaglandin-endoperoxide synthase 1): involved in, IEA
- ptges (prostaglandin E synthase): involved in, IBA
- ptgis (prostaglandin I2 (prostacyclin) synthase): involved in, IDA PMID:18032380; IBA
